Organism: Homo sapiens
Source: Harmonizome dataset DISEASES Text-mining Gene-Disease Association Evidence Scores
Set type: disease
Association: gene-disease associations from automated text-mining of biomedical literature
Measurement: association by text-mining

Genes (18):
- CSTB (cystatin B)
- MIB1 (MIB E3 ubiquitin protein ligase 1)
- APOLD1 (apolipoprotein L domain containing 1)
- IDH1 (isocitrate dehydrogenase (NADP(+)) 1)
- DRD2 (dopamine receptor D2)
- NF2 (NF2, moesin-ezrin-radixin like (MERLIN) tumor suppressor)
- GHRH (growth hormone releasing hormone)
- LIFR (LIF receptor subunit alpha)
- GFAP (glial fibrillary acidic protein)
- STAT5A (signal transducer and activator of transcription 5A)
- PRL (prolactin)
- OSM (oncostatin M)
- HLA-A (major histocompatibility complex, class I, A)
- HLA-C (major histocompatibility complex, class I, C)
- CDH1 (cadherin 1)
- IGF1 (insulin like growth factor 1)
- CALCA (calcitonin related polypeptide alpha)
- FN1 (fibronectin 1)

Gene set: cerebral meningioma
